# myeloid cell apoptotic process (GO:0033028)

Organism: Mus musculus
Source: miEAA, GO Annotations indirect mature

microRNAs (50):
mmu-miR-466i-5p, mmu-miR-292a-5p, mmu-miR-1192, mmu-miR-134-5p, mmu-miR-466k, mmu-miR-181a-5p, mmu-miR-3065-5p, mmu-miR-466l-3p, mmu-miR-3098-3p, mmu-miR-495-3p, mmu-miR-34a-5p, mmu-miR-103-3p, mmu-miR-1187, mmu-miR-466a-3p, mmu-miR-16-5p, mmu-miR-449a-5p, mmu-miR-290a-5p, mmu-miR-541-5p, mmu-miR-34b-5p, mmu-miR-128-3p, mmu-miR-17-5p, mmu-miR-3105-3p, mmu-miR-9-5p, mmu-miR-1904, mmu-miR-503-5p,
mmu-miR-195a-5p, mmu-miR-223-3p, mmu-miR-301b-3p, mmu-miR-149-5p, mmu-miR-137-3p, mmu-miR-297b-3p, mmu-miR-466e-5p, mmu-miR-758-3p, mmu-miR-15a-5p, mmu-miR-135a-2-3p, mmu-miR-429-3p, mmu-miR-339-5p, mmu-miR-466d-3p, mmu-miR-210-3p, mmu-miR-466l-5p, mmu-miR-204-5p, mmu-miR-497a-5p, mmu-miR-466a-5p, mmu-miR-466e-3p, mmu-miR-340-5p, mmu-miR-466d-5p, mmu-miR-467g, mmu-miR-466p-5p, mmu-miR-324-3p, mmu-miR-24-3p
